Structure: larval terminal neuroblast
Species: Drosophila melanogaster
Database: Alliance of Genome Resources curated wild-type expression
Description: Neuroblast found in a terminal abdominal neuromere of the larval ventral nerve cord that exits quiescence in early larval stages (Ghosh et al., 2019). There are 12 of these cells in each terminal region (consisting of A8-A10), four of which express doublesex (dsx) and die (before proliferating) in female second instar larvae (Birkholz et al., 2013; Ghosh et al., 2019). At least two of the dsx neuroblasts are NB5-4 (Birkholz et al., 2013).
Identifier: FBbt:00048511
Synonyms: tNB
Parent terms: is a larval neuroblast; is a terminal neuroblast; part of larval terminal abdominal neuromere

Genes expressed here (1):
- dsx (doublesex): (first instar larval stage, in situ reporter) PMID:31371379; (second instar larval stage, in situ reporter) PMID:31371379; 1 more
